# myocardium hypertrophy

Organism: Mus musculus
Source: Mouse Genome Informatics, Mammalian Phenotype annotations of single-gene genotypes

an increase in size of the myocardium, not due to increased cell number

Genes whose perturbation gives this phenotype (10):
- 1700021F13Rik (RIKEN cDNA 1700021F13 gene): 1700021F13Rik<em1Smoc>/1700021F13Rik<em1Smoc> PMID:36318802
- Alpk3 (alpha-kinase 3): Alpk3<Gt(OST149512)Lex>/Alpk3<Gt(OST149512)Lex> PMID:21441111
- Asxl3 (ASXL transcriptional regulator 3): Asxl3<tm1.1(ASXL3*P723R)Clia>/Asxl3<tm2.1(ASXL3*P1817A)Clia> PMID:32696347
- Cmtm3 (CKLF-like MARVEL transmembrane domain containing 3): Cmtm3<em1Wlh>/Cmtm3<em1Wlh> PMID:37229825
- Col1a1 (collagen, type I, alpha 1): Col1a1<M1Jrt>/Col1a1<+> PMID:24443344
- Cryab (crystallin, alpha B): Cryab<em1Mtc>/Cryab<em1Mtc> PMID:37435054
- Dusp14 (dual specificity phosphatase 14): Dusp14<em1Lyg>/Dusp14<em1Lyg> PMID:26891723
- Myh6 (myosin, heavy polypeptide 6, cardiac muscle, alpha): Myh6<tm1.1Jpsc>/Myh6<tm2Jse> PMID:24829265
- Pepd (peptidase D): Pepd<dal>/Pepd<dal> PMID:21472842
- Synm (synemin, intermediate filament protein): Synm<tm1.1(KOMP)Vlcg>/Synm<tm1.1(KOMP)Vlcg> PMID:29247678

Identifier: MP:0010633
Synonyms: myocardial hypertrophy
Parent terms: is a cardiac hypertrophy; is a abnormal myocardium layer morphology
